Organism: Mus musculus
Source: Mouse Genome Informatics, Mammalian Phenotype annotations of single-gene genotypes

Genes whose perturbation gives this phenotype (2):
- Ark2n (arkadia (RNF111) N-terminal like PKA signaling regulator 2N): Ark2n<em1Wehi>/Ark2n<em1Wehi> PMID:35882232
- Ces1g (carboxylesterase 1G): Ces1g<tm1Reli>/Ces1g<tm1Reli> PMID:22806626

Phenotype: increased white adipose tissue mass
increased physical bulk or volume of white adipose tissue
Identifier: MP:0014145
Synonyms: increased WAT mass
Parent terms: is a abnormal white adipose tissue mass
